# MP:0005422 osteosclerosis

Organism: Mus musculus
Source: Enrichr library MGI Mammalian Phenotype 2017
Set type: genes associated with a phenotype

Genes (10):
Amer1, Csf1, Fam20c, Gusb, Hivep3, Itgb3, Lrrk1, Mitf, Ncor2, Thra
